Organism: Homo sapiens
Source: Enrichr library Rare Diseases GeneRIF ARCHS4 Predictions
Set type: genes associated with a disease
Resource: https://www.ncbi.nlm.nih.gov/gene/about-generif

Genes (200):
ABCA7, ADAM8, ADAR, ADCY7, ADGRE2, ADGRE5, ADORA2A, AKNA, AMPD3, AOAH, AP5B1, APOBR, ARAP1, ARHGAP27, ARHGAP30, ARHGAP4, ARHGAP45, ARHGEF1, ARHGEF2, ARID5A, ARRB2, BCL3, CCR1, CCR5, CD274,
CD4, CD53, CD68, CDC42SE1, CEBPB, CHST11, CMPK2, CMTR1, CORO1A, CRTC2, CSF2RB, CSK, CTSS, CTSZ, CYBA, CYTH1, CYTH4, DENND4B, DHX58, DNM2, DOCK2, EFHD2, EHBP1L1, EHD1, ELF4,
ELL, EMILIN2, EML3, FBRS, FGR, FMNL1, GAK, GBP2, GMIP, GNAI2, GPR132, GPSM3, GRAMD1A, GRK2, GRK6, GRN, HCK, HCLS1, HELZ2, HLA-A, HLA-B, HLA-E, ICAM1, IKZF1, IL10RA,
IL17RA, IL4R, IRF1, IRF5, IRF7, ISY1-RAB43, ITGAX, KDM2A, KLF13, LAPTM5, LCP1, LCP2, LGALS9, LILRB1, LILRB2, LILRB3, LILRB4, LITAF, LRCH4, LSP1, LYN, MAN2B1, MAPKAPK2, MCL1, MGAT1,
MX1, MX2, MYO1G, MYO9B, N4BP1, NADK, NBEAL2, NCF1, NCF1B, NCF1C, NCF2, NCKAP1L, NFKB1, NFKB2, NFKBIE, NINJ1, NLRC5, NOD2, OAS2, OGFR, OSCAR, PARP10, PARP12, PARP14, PFKFB3,
PIK3AP1, PIK3CD, PIK3R5, PILRA, PIM3, PLAUR, PLCB2, PLEKHO1, PLEKHO2, PPP1R18, PPP6R1, PRKCD, PTK2B, PTPN1, PTPN6, RAB35, RAPGEF1, RASSF5, RELB, RELT, RHOG, RIN3, RIPK1, RNF19B, RPS6KA1,
RUNX3, SBNO2, SECTM1, SEPTIN9, SH3BP1, SIGLEC1, SIGLEC9, SIPA1, SIRPA, SLAMF7, SLC15A3, SLC43A2, SMAP2, SOCS1, SPI1, SQOR, STAT5A, STAT6, STK40, STX11, STXBP2, SUN2, TAP1, TCIRG1, TEP1,
TGFB1, THEMIS2, TICAM1, TLN1, TLR2, TLR8, TMEM127, TNFAIP2, TNFRSF14, TNFRSF1B, TNIP1, TRAF1, TRAPPC10, TRAPPC14, TRIM25, TYK2, TYMP, UNC93B1, VASP, VAV1, WAS, WIPF1, XPO6, ZC3H12A, ZNFX1

Gene list: Congenital varicella syndrome
